Organism: Homo sapiens
Source: Orphanet rare diseases and associated genes

Associated genes (1):
- SPG29: disease-causing germline mutation(s), PMID:16130112

Disease: Autosomal dominant spastic paraplegia type 29
A complex form of hereditary spastic paraplegia characterized by a spastic paraplegia presenting in adolescence, associated with the additional manifestations of sensorial hearing impairment due to auditory neuropathy and persistent vomiting due to a hiatal or paraesophageal hernia.
Identifier: ORPHA:101009
Parent terms: is a Autosomal dominant complex spastic paraplegia
